# mitotic nuclear membrane reassembly

Organism: Sus scrofa
Source: Gene Ontology annotations
Aspect: biological process
Evidence codes: IBA biological aspect of ancestor; IEA electronic annotation

The mitotic cell cycle process involving ESCRTIII that results in reformation of the nuclear envelope after mitotic nuclear division. In organisms undergoing closed mitosis this involves resealing or 'repair' of the nuclear envelope in the nuclear bridge.

Genes annotated directly (4):
- ANKLE2 (ankyrin repeat and LEM domain containing 2): involved in, IBA; IEA
- REEP3 (receptor accessory protein 3): involved in, IEA
- REEP4 (receptor accessory protein 4): involved in, IEA
- BANF1 (barrier to autointegration nuclear assembly factor 1): involved in, IEA

Identifier: GO:0007084
Parent terms: is a nuclear membrane reassembly; is a mitotic nuclear membrane organization
